positive regulation of RNA splicing (GO:0033120)
Danio rerio, FishEnrichr library GO Biological Process 2018

Set type: genes annotated to a Gene Ontology biological process

Genes (11):
dhx37 cirbpb sf3b4 tra2b tra2a cirbpa celf3a rbmx rbm22 celf4 dazap1
